split sternum
Mus musculus (genes given as human orthologs), Harmonizome dataset MPO Gene-Phenotype Associations

Link: http://www.informatics.jax.org/searches/Phat.cgi?id=MP:0004320
Set type: phenotype
Association: gene-phenotype associations from phenotyping studies of knockout mice
Measurement: association by various assays depending on phenotype

Genes (13):
CDKN1C DMRT2 FGFR2 GRHL2 GSK3B HOXB2 HOXB4 IGF2R INPP5E MEGF8 TMEM107 TRPS1 WDR19
